# Medial ganglionic eminence (MGE)interneuron, Hippocampus

Organism: Mus musculus
Source: CellMarker 2.0
Tissue: Hippocampus
Condition: normal

Marker genes (2):
- Pv (pivoter): experiment (PMID 33469025)
- Sst (somatostatin): experiment (PMID 33469025)

Papers: A spatially resolved brain region- and cell type-specific isoform atlas of the postnatal mouse brain. Nature communications 2021 (PMID 33469025)
